# mitotic telophase

Organism: Drosophila melanogaster
Source: FlyBase phenotype annotations (phenotypic class, or the anatomical structure affected)

Genes whose perturbation gives this phenotype (8):
- ff3 (ff3): ff3<ff3> PMID:12942778
- nuf (nuclear fallout): nuf<1> (maternal effect) PMID:9477328
- feo (fascetto): feo<unspecified> PMID:15341744
- grp (grapes): grp<06034> (maternal effect) PMID:9197245
- Cenp-C (Centromeric protein-C): Cenp-C<prl41> PMID:16140985
- robl (roadblock): robl<Z> PMID:10402468
- Wee1 (Wee1 kinase): Wee1<ES1> (embryonic cycle 12, maternal effect) PMID:15589158
- Dp1 (Dodeca-satellite-binding protein 1): Dp1<15.1> (embryonic stage, maternal effect) PMID:15380062
